Relations of Homo sapiens GRINA in curated interaction databases, through Pathway Commons

GRINA interacts with DRD2 (IntAct/BioGRID) [PMID 28298427]; FMO1 (IntAct/BioGRID) [PMID 32296183]; GGT6 (IntAct/BioGRID) [PMID 32296183]; GLP1R (BioGRID) [PMID 28597972]; GPX8 (IntAct/BioGRID) [PMID 32296183]; KCNJ2 (BioGRID) [PMID 29549164]; KRTAP19-5 (IntAct/BioGRID) [PMID 32296183]; KRTAP6-2 (IntAct/BioGRID) [PMID 32296183]; LAMP3 (BioGRID) [PMID 34079125]; TIAL1 (IntAct/BioGRID) [PMID 32296183]; TMEM242 (IntAct/BioGRID) [PMID 32296183].